Compound: GNF-PF-516
Species: Homo sapiens
Database: DGIdb

Targets (4):
- NPC1 (NPC intracellular cholesterol transporter 1): DTC
- RAB9A (RAB9A, member RAS oncogene family): DTC
- SMN1 (survival of motor neuron 1, telomeric): DTC
- SMN2 (survival of motor neuron 2, centromeric): DTC
